Organism: Homo sapiens
Source: Harmonizome dataset GeneSigDB Published Gene Signatures
Set type: PubMedID
Association: gene-PubMedID associations by PubMedID of publication reporting gene signature
Measurement: association by data aggregation

Genes (27):
- CAPN1 (calpain 1)
- CNBP (CCHC-type zinc finger nucleic acid binding protein)
- EIF4EBP1 (eukaryotic translation initiation factor 4E binding protein 1)
- ENTPD2 (ectonucleoside triphosphate diphosphohydrolase 2)
- FURIN (furin, paired basic amino acid cleaving enzyme)
- GLA (galactosidase alpha)
- GNAI2 (G protein subunit alpha i2)
- GPD1 (glycerol-3-phosphate dehydrogenase 1)
- GSTA1 (glutathione S-transferase alpha 1)
- HSD17B1 (hydroxysteroid 17-beta dehydrogenase 1)
- KDELR2 (KDEL endoplasmic reticulum protein retention receptor 2)
- MAN2B1 (mannosidase alpha class 2B member 1)
- NAP1L1 (nucleosome assembly protein 1 like 1)
- NPM1 (nucleophosmin 1)
- PCBP1 (poly(rC) binding protein 1)
- PFKP (phosphofructokinase, platelet)
- PLK1 (polo like kinase 1)
- POLR2H (RNA polymerase II, I and III subunit H)
- RAB28 (RAB28, member RAS oncogene family)
- RASA1 (RAS p21 protein activator 1)
- RPS6KB1 (ribosomal protein S6 kinase B1)
- RPS9 (ribosomal protein S9)
- SARS1 (seryl-tRNA synthetase 1)
- SERPINB10 (serpin family B member 10)
- SERPINF2 (serpin family F member 2)
- TEAD4 (TEA domain transcription factor 4)
- UBE2C (ubiquitin conjugating enzyme E2 C)

Set: 19881313-Table1a
Study: PMID:19881313
Link: http://genesigdb.org/genesigdb/signaturedetail.jsp?signatureId=19881313-Table1a
